Disease: maxillary sinusitis
Species: Homo sapiens
Database: Alliance of Genome Resources disease annotations
Description: A sinusitis which involves infection of maxillary sinuses that causes pain or pressure over the cheeks just below the eyes, tooth ache, and headache.
Identifier: DOID:2051
Parent terms: is a sinusitis
Evidence codes: IAGP association of genotype and phenotype

Associated genes (1):
- IRAK4 (interleukin 1 receptor associated kinase 4): implicated, IAGP PMID:25707370
